Organism: Caenorhabditis elegans
Source: WormEnrichr library Coexpression Predicted GO Biological Process 2018
Set type: genes predicted for the term from their co-expression with genes already linked to it

Genes (176):
unc-3, crb-1, che-2, plx-1, unc-34, trk-1, unc-51, unc-84, bbs-8, atg-2, gpcp-1, cam-1, tub-2, tli-1, rbc-1, dpy-27, mcp-1, zfp-1, jnk-1, tol-1, gcy-22, cebp-1, nipi-3, lrch-1, unc-73,
grk-2, shn-1, famh-161, ikb-1, osm-5, coh-1, unc-31, unc-14, let-526, tbc-13, sup-26, ldb-1, sop-2, cbp-1, gsp-2, vhp-1, syd-2, dlg-1, syx-2, madd-2, gex-2, lin-28, ceh-20, osm-12, syg-1,
xpo-1, unc-40, ebax-1, cls-3, sma-9, mrp-2, lrp-2, klc-2, lin-14, unc-5, cdh-4, mml-1, slo-1, mec-8, unc-70, mab-20, piki-1, pha-4, nurf-1, unc-16, daf-8, ptp-3, lin-17, sor-1, unc-108,
spat-3, mak-2, unc-33, vps-50, egl-38, egl-10, spc-1, sup-37, ogt-1, syd-1, hda-4, hst-3.2, ain-2, wdr-23, sup-12, nsy-1, jac-1, lin-59, che-3, unc-53, daf-1, magi-1, B0198.3, osm-1, ceh-6,
gap-2, vab-3, efn-4, sax-1, unc-79, pmk-3, rab-35, unc-44, mep-1, hch-1, sod-5, set-16, sma-1, zag-1, rab-28, C24A8.6, dyf-1, ten-1, egl-43, pag-3, daf-19, F10E7.9, eya-1, gei-4, plx-2,
epg-7, zoo-1, tbc-18, olrn-1, toca-1, aat-3, mnk-1, camt-1, lgl-1, cdc-25.2, tam-1, cst-2, myrf-2, chd-3, ebp-1, mtm-3, scrm-1, sdc-3, unc-86, bug-1, gpa-7, rpm-1, che-12, lad-2, gap-1,
egl-46, daf-3, vab-1, sea-2, fmi-1, unc-2, elks-1, sax-3, ttx-1, tir-1, ipla-2, pkn-1, M03C11.1, lim-4, ifta-1, snx-27, pmk-2, rrf-2, kpc-1, dep-1, cdh-3, mig-10, egl-27, cnt-2, cfi-1,
nog-1

Set: negative regulation of cell death (GO:0060548)
